Increased circulating ferritin concentration
Homo sapiens, Human Phenotype Ontology gene annotations

Increased concentration of ferritin in the blood circulation.

Identifier: HP:0003281
Synonyms: Elevated serum ferritin; High ferritin level; Hyperferritinaemia; Hyperferritinemia; Increased ferritin; Increased plasma ferritin
Parent terms: is a Acute phase response; is a Abnormal circulating ferritin concentration

Genes with this phenotype in their diseases (57):
- SLC40A1 (solute carrier family 40 member 1): hemochromatosis type 4 (OMIM:606069, 6/20)
- CPOX (coproporphyrinogen oxidase): harderoporphyria (OMIM:618892)
- LYST (lysosomal trafficking regulator): Chédiak-Higashi syndrome (ORPHA:167, frequent)
- HAMP (hepcidin antimicrobial peptide): hemochromatosis type 2B (OMIM:613313, 2/2); HJV or HAMP-related hemochromatosis (ORPHA:79230, very frequent)
- PIGA (phosphatidylinositol glycan anchor biosynthesis class A): multiple congenital anomalies-hypotonia-seizures syndrome 2 (OMIM:300868, 1/1); NEURODEVELOPMENTAL DISORDER WITH EPILEPSY AND HEMOCHROMATOSIS (OMIM:301072, 3/4)
- SLC25A38 (solute carrier family 25 member 38): sideroblastic anemia 2 (OMIM:205950, 14/14)
- HFE (homeostatic iron regulator): Symptomatic form of HFE-related hemochromatosis (ORPHA:465508, very frequent); hemochromatosis type 1 (OMIM:235200)
- LACC1 (laccase domain multifunctional purine nucleosidase 1): Systemic-onset juvenile idiopathic arthritis (ORPHA:85414, occasional)
- PHOX2B (paired like homeobox 2B): Neuroblastoma (ORPHA:635, occasional)
- NLRC4 (NLR family CARD domain containing 4): periodic fever-infantile enterocolitis-autoinflammatory syndrome (OMIM:616050, 4/4)
- LIN28B (lin-28 RNA binding posttranscriptional regulator B): Neuroblastoma (ORPHA:635, occasional)
- KCNN4 (potassium calcium-activated channel subfamily N member 4): Dehydrated hereditary stomatocytosis (ORPHA:3202, frequent)
- MCM10 (minichromosome maintenance 10 replication initiation factor): immunodeficiency 80 with or without congenital cardiomyopathy (OMIM:619313, 1/1)
- HACE1 (HECT domain and ankyrin repeat containing E3 ubiquitin protein ligase 1): Neuroblastoma (ORPHA:635, occasional)
- PIK3CG (phosphatidylinositol-4,5-bisphosphate 3-kinase catalytic subunit gamma): immunodeficiency 97 with autoinflammation (OMIM:619802, 1/1)
- GBA1 (glucosylceramidase beta 1): Gaucher disease type 1 (ORPHA:77259, frequent)
- GLRX5 (glutaredoxin 5): sideroblastic anemia 3 (OMIM:616860)
- ALK (ALK receptor tyrosine kinase): Neuroblastoma (ORPHA:635, occasional)
- PUS1 (pseudouridine synthase 1): myopathy, lactic acidosis, and sideroblastic anemia 1 (OMIM:600462)
- UNC13D (unc-13 homolog D): Familial hemophagocytic lymphohistiocytosis (ORPHA:540, very frequent)
- ITK (IL2 inducible T cell kinase): lymphoproliferative syndrome 1 (OMIM:613011, 2/2)
- SLC7A7 (solute carrier family 7 member 7): Lysinuric protein intolerance (ORPHA:470, occasional); lysinuric protein intolerance (OMIM:222700)
- MPV17 (mitochondrial inner membrane protein MPV17): mitochondrial DNA depletion syndrome 6 (hepatocerebral type) (OMIM:256810, 2/2)
- IFIH1 (interferon induced with helicase C domain 1): Aicardi-Goutieres syndrome 7 (OMIM:615846, 1/5)
- FOCAD (focadhesin): liver disease, severe congenital (OMIM:619991, 5/14)
- IFNG (interferon gamma): immunodeficiency 69 (OMIM:618963)
- FTH1 (ferritin heavy chain 1): hemochromatosis type 5 (OMIM:615517, 4/4)
- KARS1 (lysyl-tRNA synthetase 1): Early-onset progressive leukoencephalopathy-central nervous system calcification-deafness-visual impairment syndrome (ORPHA:3240, frequent)
- BMP6 (bone morphogenetic protein 6): Symptomatic form of HFE-related hemochromatosis (ORPHA:465508, very frequent); iron overload, susceptibility to (OMIM:620121, 8/8)
- IL6 (interleukin 6): Systemic-onset juvenile idiopathic arthritis (ORPHA:85414, occasional)
- SLC4A1 (solute carrier family 4 member 1 (Diego blood group)): Dehydrated hereditary stomatocytosis (ORPHA:3202, frequent)
- BMP2 (bone morphogenetic protein 2): hemochromatosis type 1 (OMIM:235200)
- HLA-DRB1 (major histocompatibility complex, class II, DR beta 1): Systemic-onset juvenile idiopathic arthritis (ORPHA:85414, occasional)
- STX11 (syntaxin 11): Familial hemophagocytic lymphohistiocytosis (ORPHA:540, very frequent); familial hemophagocytic lymphohistiocytosis 4 (OMIM:603552, 13/14)
- PSMB9 (proteasome 20S subunit beta 9): proteasome-associated autoinflammatory syndrome 6 (OMIM:620796, 2/2)
- HMOX1 (heme oxygenase 1): heme oxygenase 1 deficiency (OMIM:614034, 1/1); Heme oxygenase-1 deficiency (ORPHA:562509, very frequent)
- XIAP (X-linked inhibitor of apoptosis): X-linked lymphoproliferative disease due to XIAP deficiency (OMIM:300635, 7/8)
- STXBP2 (syntaxin binding protein 2): Familial hemophagocytic lymphohistiocytosis (ORPHA:540, very frequent); familial hemophagocytic lymphohistiocytosis 5 (OMIM:613101)
- TFR2 (transferrin receptor 2): hemochromatosis type 3 (OMIM:604250, 7/7); TFR2-related hemochromatosis (ORPHA:225123, very frequent)
- BCS1L (BCS1 ubiquinol-cytochrome c reductase complex chaperone): GRACILE syndrome (OMIM:603358); GRACILE syndrome (ORPHA:53693, very frequent)
- IFT56 (intraflagellar transport 56): biliary, renal, neurologic, and skeletal syndrome (OMIM:619534, 1/6)
- STAT2 (signal transducer and activator of transcription 2): pseudo-TORCH syndrome 3 (OMIM:618886)
- RC3H1 (ring finger and CCCH-type domains 1): hemophagocytic lymphohistiocytosis, familial, 6 (OMIM:618998, 1/1)
- CP (ceruloplasmin): aceruloplasminemia (OMIM:604290); Aceruloplasminemia (ORPHA:48818, very frequent)
- LMO1 (LIM domain only 1): Neuroblastoma (ORPHA:635, occasional)
- PKLR (pyruvate kinase L/R): Hemolytic anemia due to red cell pyruvate kinase deficiency (ORPHA:766, frequent)
- AK2 (adenylate kinase 2): reticular dysgenesis (OMIM:267500, 1/1)
- SCARB2 (scavenger receptor class B member 2): Gaucher disease type 1 (ORPHA:77259, frequent)
- STEAP3 (STEAP3 metalloreductase): severe congenital hypochromic anemia with ringed sideroblasts (OMIM:615234, 3/3); Severe congenital hypochromic anemia with ringed sideroblasts (ORPHA:300298, very frequent)
- MYCN (MYCN proto-oncogene, bHLH transcription factor): Neuroblastoma (ORPHA:635, occasional)
- PRF1 (perforin 1): Familial hemophagocytic lymphohistiocytosis (ORPHA:540, very frequent); familial hemophagocytic lymphohistiocytosis 2 (OMIM:603553, 65/71)
- HAVCR2 (hepatitis A virus cellular receptor 2): subcutaneous panniculitis-like T-cell lymphoma (OMIM:618398)
- SLC19A1 (solute carrier family 19 member 1): megaloblastic anemia, folate-responsive (OMIM:601775, 1/1); immunodeficiency 114 (OMIM:620603, 1/1)
- PIEZO1 (piezo type mechanosensitive ion channel component 1 (Er blood group)): dehydrated hereditary stomatocytosis with or without pseudohyperkalemia and/or perinatal edema (OMIM:194380, occasional); Dehydrated hereditary stomatocytosis (ORPHA:3202, frequent)
- MIF (macrophage migration inhibitory factor): Systemic-onset juvenile idiopathic arthritis (ORPHA:85414, occasional)
- FTL (ferritin light chain): hereditary hyperferritinemia with congenital cataracts (OMIM:600886, 15/15); Genetic hyperferritinemia without iron overload (ORPHA:254704, obligate)
- HJV (hemojuvelin BMP co-receptor): hemochromatosis type 2A (OMIM:602390, 4/4); HJV or HAMP-related hemochromatosis (ORPHA:79230, very frequent)

Genes in whose patients this phenotype was looked for and not seen (1):
- IKZF2 (IKAROS family zinc finger 2): immunodysregulation with variable immunodeficiency and autoimmunity (OMIM:621233, 0/1)
